Organism: Homo sapiens
Source: miEAA, GO Annotations indirect mature

microRNAs (1):
hsa-miR-26b-5p

microRNA set: xanthine oxidase activity (GO:0004855)
